GSPT1 (Homo sapiens): relations recorded in MSigDB transcription factor motif sets

GSPT1 has its expression controlled by E2F1; E2F4; ELK1; ETS1; GABPB1; MAZ; PAX4; PTF1A; RB1; STAT1; TFDP1; TFDP2.